# tongue squamous cell carcinoma

Organism: Xenopus laevis
Source: Alliance of Genome Resources disease annotations
Evidence codes: IEA electronic annotation

A head and neck squamous cell carcinoma that is located in the tongue.

Associated genes (66):
- ada.2.S (adenosine deaminase, gene 2 S homeolog): marker via orthology, IEA based on ADA (Hsa)
- ada.L (adenosine deaminase L homeolog): marker via orthology, IEA based on ADA (Hsa)
- ada.S (adenosine deaminase S homeolog): marker via orthology, IEA based on ADA (Hsa)
- adipoq.L (adiponectin, C1Q and collagen domain containing L homeolog): marker via orthology, IEA based on ADIPOQ (Hsa)
- adipoq.S (adiponectin, C1Q and collagen domain containing S homeolog): marker via orthology, IEA based on ADIPOQ (Hsa)
- bcl2.L (B-cell CLL/lymphoma 2 L homeolog): marker via orthology, IEA based on BCL2 (Hsa)
- bcl2.S (B-cell CLL/lymphoma 2 S homeolog): marker via orthology, IEA based on BCL2 (Hsa)
- birc2.L (baculoviral IAP repeat containing 2 L homeolog): marker via orthology, IEA based on BIRC2 (Hsa)
- birc2.S (baculoviral IAP repeat containing 2 S homeolog): marker via orthology, IEA based on BIRC2 (Hsa)
- brinp3.L (bone morphogenetic protein/retinoic acid inducible neural-specific 3 L homeolog): marker via orthology, IEA based on BRINP3 (Hsa)
- brinp3.S (bone morphogenetic protein/retinoic acid inducible neural-specific 3 S homeolog): marker via orthology, IEA based on BRINP3 (Hsa)
- cav2.L (caveolin 2 L homeolog): marker via orthology, IEA based on CAV2 (Hsa)
- cav2.S (caveolin 2 S homeolog): marker via orthology, IEA based on CAV2 (Hsa)
- ccnd1.L (cyclin D1 L homeolog): marker via orthology, IEA based on CCND1 (Hsa)
- ccnd1.S (cyclin D1 S homeolog): marker via orthology, IEA based on CCND1 (Hsa)
- cdkn1a.L (cyclin-dependent kinase inhibitor 1A L homeolog): marker via orthology, IEA based on CDKN1A (Hsa)
- cdkn1a.S (cyclin-dependent kinase inhibitor 1A S homeolog): marker via orthology, IEA based on CDKN1A (Hsa)
- erbb3.L (erb-b2 receptor tyrosine kinase 3 L homeolog): marker via orthology, IEA based on ERBB3 (Hsa)
- erbb3.S (erb-b2 receptor tyrosine kinase 3 S homeolog): marker via orthology, IEA based on ERBB3 (Hsa)
- erbb4.L (erb-b2 receptor tyrosine kinase 4 L homeolog): marker via orthology, IEA based on ERBB4 (Hsa)
- erbb4.S (erb-b2 receptor tyrosine kinase 4 S homeolog): marker via orthology, IEA based on ERBB4 (Hsa)
- fancc.L (FA complementation group C L homeolog): marker via orthology, IEA based on FANCC (Hsa)
- fancf.L (FA complementation group F L homeolog): marker via orthology, IEA based on FANCF (Hsa)
- fancg.S (FA complementation group G S homeolog): marker via orthology, IEA based on FANCG (Hsa)
- fanci.L (FA complementation group I L homeolog): marker via orthology, IEA based on FANCI (Hsa)
- fancl.L (FA complementation group L L homeolog): marker via orthology, IEA based on FANCL (Hsa)
- fancm.L (FA complementation group M L homeolog): marker via orthology, IEA based on FANCM (Hsa)
- fos.L (FBJ murine osteosarcoma viral oncogene homolog L homeolog): marker via orthology, IEA based on FOS (Hsa)
- fos.S (FBJ murine osteosarcoma viral oncogene homolog S homeolog): marker via orthology, IEA based on FOS (Hsa)
- fosb.L (FBJ murine osteosarcoma viral oncogene homolog B L homeolog): marker via orthology, IEA based on FOSB (Hsa)
- fosb.S (FBJ murine osteosarcoma viral oncogene homolog B S homeolog): marker via orthology, IEA based on FOSB (Hsa)
- fosl1.L (FOS-like antigen 1 L homeolog): marker via orthology, IEA based on FOSL1 (Hsa)
- fosl1.S (FOS-like antigen 1 S homeolog): marker via orthology, IEA based on FOSL1 (Hsa)
- fosl2.L (FOS-like antigen 2 L homeolog): marker via orthology, IEA based on FOSL2 (Hsa)
- fosl2.S (FOS-like antigen 2 S homeolog): marker via orthology, IEA based on FOSL2 (Hsa)
- fubp1.L (far upstream element binding protein 1 L homeolog): marker via orthology, IEA based on FUBP1 (Hsa)
- fubp1.S (far upstream element binding protein 1 S homeolog): marker via orthology, IEA based on FUBP1 (Hsa)
- hgf.L (hepatocyte growth factor L homeolog): marker via orthology, IEA based on HGF (Hsa)
- hgf.S (hepatocyte growth factor S homeolog): marker via orthology, IEA based on HGF (Hsa)
- jun.L (jun proto-oncogene L homeolog): marker via orthology, IEA based on JUN (Hsa)
- jun.S (jun proto-oncogene S homeolog): marker via orthology, IEA based on JUN (Hsa)
- junb.L (jun B proto-oncogene L homeolog): marker via orthology, IEA based on JUNB (Hsa)
- junb.S (jun B proto-oncogene S homeolog): marker via orthology, IEA based on JUNB (Hsa)
- jund.2.L (jun D proto-oncogene, gene 2 L homeolog): marker via orthology, IEA based on JUND (Hsa)
- jund.2.S (jun D proto-oncogene, gene 2 S homeolog): marker via orthology, IEA based on JUND (Hsa)
- jund.L (jun D proto-oncogene L homeolog): marker via orthology, IEA based on JUND (Hsa)
- jund.S (jun D proto-oncogene S homeolog): marker via orthology, IEA based on JUND (Hsa)
- map2k4.L (mitogen-activated protein kinase kinase 4 L homeolog): marker via orthology, IEA based on MAP2K4 (Hsa)
- map2k4.S (mitogen-activated protein kinase kinase 4 S homeolog): marker via orthology, IEA based on MAP2K4 (Hsa)
- met.L (MET proto-oncogene, receptor tyrosine kinase L homeolog): marker via orthology, IEA based on MET (Hsa)
- met.S (MET proto-oncogene, receptor tyrosine kinase S homeolog): marker via orthology, IEA based on MET (Hsa)
- mmp9.2.L (matrix metallopeptidase 9 gene 2 L homeolog): marker via orthology, IEA based on MMP9 (Hsa)
- mmp9.2.S (matrix metallopeptidase 9 gene 2 S homeolog): marker via orthology, IEA based on MMP9 (Hsa)
- mmp9.S (matrix metallopeptidase 9 gene 1 S homeolog): marker via orthology, IEA based on MMP9 (Hsa)
- mtus1.L (microtubule associated scaffold protein 1 L homeolog): marker via orthology, IEA based on MTUS1 (Hsa)
- mtus1.S (microtubule associated scaffold protein 1 S homeolog): marker via orthology, IEA based on MTUS1 (Hsa)
- slc1a5.L (solute carrier family 1 member 5 L homeolog): marker via orthology, IEA based on SLC1A5 (Hsa)
- slc1a5.S (solute carrier family 1 member 5 S homeolog): marker via orthology, IEA based on SLC1A5 (Hsa)
- slc3a2.L (solute carrier family 3 (amino acid transporter heavy chain), member 2 L homeolog): marker via orthology, IEA based on SLC3A2 (Hsa)
- slc3a2.S (solute carrier family 3 (amino acid transporter heavy chain), member 2 S homeolog): marker via orthology, IEA based on SLC3A2 (Hsa)
- slc7a11.L (solute carrier family 7 member 11 L homeolog): marker via orthology, IEA based on SLC7A11 (Hsa)
- slc7a11.S (solute carrier family 7 member 11 S homeolog): marker via orthology, IEA based on SLC7A11 (Hsa)
- slc7a5.L (solute carrier family 7 member 5 L homeolog): marker via orthology, IEA based on SLC7A5 (Hsa)
- slc7a5.S (solute carrier family 7 member 5 S homeolog): marker via orthology, IEA based on SLC7A5 (Hsa)
- sox2.L (SRY-box 2 L homeolog): marker via orthology, IEA based on SOX2 (Hsa)
- sox2.S (SRY-box 2 S homeolog): marker via orthology, IEA based on SOX2 (Hsa)

Identifier: DOID:0050865
Synonyms: SCCT
Parent terms: is a head and neck squamous cell carcinoma; is a tongue cancer
